GO term: deoxyribodipyrimidine photo-lyase activity
Species: Gallus gallus
Database: Gene Ontology annotations
Description: Catalysis of the reaction: cyclobutadipyrimidine (in DNA) = 2 pyrimidine residues (in DNA). This reaction represents the reactivation of irradiated DNA by light.
Identifier: GO:0003904
Synonyms: CPD photolyase activity; deoxyribodipyrimidine photolyase activity
Parent terms: is a DNA photolyase activity
Aspect: molecular function
Evidence codes: IBA biological aspect of ancestor; IEA electronic annotation

Genes annotated directly (1):
- LOC424919 (deoxyribodipyrimidine photo-lyase-like): enables, IEA; IBA
